Organism: Homo sapiens
Source: Alliance of Genome Resources disease annotations
Evidence codes: IAGP association of genotype and phenotype

Associated genes (1):
- SMARCAD1 (SNF2 related chromatin remodeling ATPase with DExD box 1): implicated, IAGP

Disease: BASAN syndrome
An ectodermal dysplasia that is characterized by neonatal blisters and milia and congenital absence of dermatoglyphics on the hands and feet.
Identifier: DOID:0080725
Synonyms: ADERMATOGLYPHIA WITH CONGENITAL FACIAL MILIA AND ACRAL BLISTERS, DIGITAL CONTRACTURES, AND NAIL ABNORMALITIES; ECTODERMAL DYSPLASIA, ABSENT DERMATOGLYPHIC PATTERN, CHANGES IN NAILS, AND SIMIAN CREASE; ectodermal dysplasia, absent dermatoglyphics
Parent terms: is a ectodermal dysplasia; is a Malformed Nails
